Organism: Rattus norvegicus
Source: Gene Ontology annotations
Aspect: molecular function
Evidence codes: IBA biological aspect of ancestor; IEA electronic annotation; ISO sequence orthology; ISS sequence or structural similarity

Genes annotated directly (9):
- Slc36a1 (solute carrier family 36 member 1): enables, IBA; IEA; ISO
- Slc36a4 (solute carrier family 36 member 4): enables, ISO
- Slc7a8 (solute carrier family 7 member 8): enables, IEA; ISO
- Slc36a3 (solute carrier family 36, member 3): enables, IBA
- Slc3a2 (solute carrier family 3 member 2): enables, ISO
- Slc36a2 (solute carrier family 36 member 2): enables, IBA; ISO
- Slc38a3 (solute carrier family 38, member 3): enables, IEA; ISO
- Slc1a4 (solute carrier family 1 member 4): enables, ISO
- Sfxn1 (sideroflexin 1): enables, ISS; ISO

GO term: L-alanine transmembrane transporter activity
Enables the transfer of L-alanine from one side of a membrane to the other. L-alanine is the L-enantiomer of 2-aminopropanoic acid.
Identifier: GO:0015180
Parent terms: is a L-amino acid transmembrane transporter activity; is a alanine transmembrane transporter activity
